# Compton-North congenital myopathy

Organism: Caenorhabditis elegans
Source: Alliance of Genome Resources disease annotations
Evidence codes: IEA electronic annotation

A congenital myopathy that has material basis in homozygous mutation in the CNTN1 gene on chromosome 12q12 and that is characterized antenatally, by fetal akinesia, intrauterine growth restriction and polyhydramnios, and, following birth, by severe neonatal hypotonia, severe generalized skeletal, bulbar and respiratory muscle weakness, multiple flexion contractures, and normal creatine kinase serum levels.

Associated genes (1):
- rig-6 (Contactin rig-6): implicated via orthology, IEA based on CNTN1 (Hsa), Cntn1 (Mmu)

Identifier: DOID:0080101
Synonyms: CMYO12; CMYP12; CNTN1-RELATED CONDITION; congenital myopathy 12; MYPCN
Parent terms: is a autosomal recessive disease; is a physical disorder; is a congenital myopathy; is a congenital myasthenic syndrome
